Organism: Homo sapiens
Source: Enrichr library Rummagene transcription factors
Set type: gene sets mined from supplementary tables of open-access papers
Resource: https://rummagene.com/

Genes (25):
ALDH1B1, CLIP2, DKK1, DYNC1I1, FADS1, FAM50B, FCGR2A, FUT1, HBE1, HSD17B7, HTR1D, IL1R1, ITPRIP, KLF7, MAOB, MVP, SCARF2, SCD, SCPEP1, SDSL, SLC7A2, SNAI2, TMEM97, TYRP1, ZNF467

Gene list: PMC3430588-1477-3155-10-16-S3.pdf-14-GFI1B GFI1B
Study: PMC3430588
